# nonmotile primary cilium

Organism: Homo sapiens
Source: Harmonizome dataset COMPARTMENTS Text-mining Protein Localization Evidence Scores
Set type: cellular component
Association: protein-cellular component associations from automated text-mining of biomedical literature
Measurement: association by text-mining

A primary cilium which contains a variable array of axonemal microtubules but does not contain molecular motors. Nonmotile primary cilia are found on many different cell types and function as sensory organelles that concentrate and organize sensory signaling molecules. (Gene Ontology, GO_0031513)

Genes (308):
RHO, ABCA4, GUCY2D, ROM1, RPGR, MERTK, RPE65, RPGRIP1, GUCA1B, PRPH2, PRCD, PCDH15, BEST1, RCVRN, RBP3, KIF17, MYO7A, GRK1, RLBP1, COA8, CDH23, IFT57, GUCY2C, CFAP52, NPR1,
LCA5, CEP290, NPHP4, IFT20, NRL, PKD1L1, IFT88, MAK, CRX, TMEM237, B9D2, RDH8, B9D1, KIF3A, PDE6G, FRMD6, IMPG2, NPHP1, MKS1, DHDDS, PDE6H, AIPL1, GALNT11, GALNT16, CNGB1,
CC2D2A, PDE6A, SDR9C7, POC1B, IFT140, ANKMY2, CTSD, ATP8A2, RDH12, FAM161A, GAS6, RGS9BP, MFGE8, USH1C, LRAT, KIF3B, SDCCAG8, INVS, IFT52, TCTN3, ELOVL4, RP1, RP2, CERKL, KNCN,
RFX1, SAG, RP1L1, KIF3C, OPN1SW, SUSD4, TMEM231, PDE6B, IFT80, TCTN1, ASMT, NCALD, PKD1L2, SCARB1, PDZD7, DYNC2LI1, CEP162, UFSP2, CNGB3, CETN1, SPZ1, WDR19, IFT56, PTCHD3, ATP6V0D1,
AHI1, OPN1LW, DPCD, SCARB2, TCTN2, RPGRIP1L, PKD2L2, ATP6V1F, CDHR1, IFT22, CD36, RRH, RD3, ATP6V1E1, PKD2L1, ARL3, FZD6, CNGA3, GUCA2A, TTC21B, CFH, ANO2, FAM161B, CETN2, WHRN,
RSPH9, PDC, RAB8A, ARTN, PDE6C, IQCB1, CHM, TMEM67, DYNC2H1, BBS2, GNB5, RGS9, MATN3, MCHR2, NUBP1, GUCA1A, THEMIS, FOXD2, NUBP2, CRB1, USH2A, STRCP1, STRC, ADGRV1, DNAAF1,
ADAM9, TMEM216, OXR1, TTLL6, KIZ, BBS4, MREG, NME7, GLUL, PKD2, CSNK1E, VANGL2, CEP170, SEMA4A, BEST2, PRICKLE2, EVC2, GNAT2, IFT27, ATP6V1H, S100B, PPP1R12A, PARD6B, CEP131, FGF13,
TTL, NCAN, DVL2, IFT122, RTN2, AANAT, DCX, FGFRL1, UFM1, CRYBA1, VEGFA, S100A1, IFT54, ITGA8, MFRP, PRPF31, USH1G, GFAP, BBS7, VIPR2, TOPORS, PACRG, RHOD, CALM2, CALM3,
CALM1, PLEKHB1, FGFR4, NINL, UNC119, RDH5, CAD, FGF2, PKD1, CYP26B1, SHH, GRB14, SSX2IP, GLI3, SLC51A, EFHC1, YWHAZ, C3, MYO6, SLC24A1, MPP3, RBP1, SLC16A8, PDE6D, COBL,
NUB1, MAP1LC3A, RGS11, TUBGCP4, MYO3A, GLI2, TTC8, RGS6, MKKS, FGFR2, PARD3, ARR3, TADA3, IFT172, RAB23, PKD1P6, FZD3, FTCD, MARCHF7, IRF6, PLA2G5, CLN3, FHL1, FGFR1, INSR,
SPAG6, GORASP2, PPT1, BTNL2, PACSIN1, MYO15A, OFD1, EXOC5, PROK2, MACF1, GFI1, PALS1, KCNJ3, STX8, SOX17, HES5, SIL1, ATP2B2, DLG3, DCTN2, CA2, TRPA1, AMD1, NUMB, LIG3,
EZR, SMC3, EEF1A1P6, OCLN, NECTIN1, GPR162, CETN3, ELANE, AMPH, ALB, SLC27A4, FGFR3, RAB18, ATP6V0C, PRPF3, SPTBN2, CLIC4, MMP8, BDNF, CERK, SMARCA2, RAB11B, HMGCS2, PRPF8, FABP5,
TEK, DAND5, ALS2, HNRNPM, NOTCH1, PROS1, SLC30A3, RGS7
